protein localization to synapse (GO:0035418)
Drosophila melanogaster, FlyEnrichr library GO Biological Process GeneRIF

Set type: genes linked to the term through PubMed papers that mention both

Genes (14):
Syt1 cher Csk Actbeta dlg1 cac mib1 Fas2 Dap160 GluRIIA Ca-alpha1D GluRIIB Acam Pak
